microRNA set: C6orf120
Species: Homo sapiens
Database: miEAA, miRTarBase mature

microRNAs (35):
- hsa-miR-106b-5p
- hsa-miR-1269a
- hsa-miR-1269b
- hsa-miR-128-3p
- hsa-miR-1301-5p
- hsa-miR-17-5p
- hsa-miR-20a-5p
- hsa-miR-20b-5p
- hsa-miR-216a-3p
- hsa-miR-219a-1-3p
- hsa-miR-27a-3p
- hsa-miR-27b-3p
- hsa-miR-3681-3p
- hsa-miR-4529-3p
- hsa-miR-454-3p
- hsa-miR-4714-3p
- hsa-miR-4773
- hsa-miR-4797-5p
- hsa-miR-488-3p
- hsa-miR-5009-5p
- hsa-miR-5010-3p
- hsa-miR-519d-3p
- hsa-miR-551b-5p
- hsa-miR-5585-3p
- hsa-miR-5681a
- hsa-miR-5687
- hsa-miR-5691
- hsa-miR-592
- hsa-miR-597-5p
- hsa-miR-6502-5p
- hsa-miR-6503-3p
- hsa-miR-6730-5p
- hsa-miR-6805-3p
- hsa-miR-8058
- hsa-miR-93-5p
